ligand-gated ion channel activity (GO:0015276)
Caenorhabditis elegans, WormEnrichr library GO Molecular Function 2018

Set type: genes annotated to a Gene Ontology molecular function

Genes (101):
- acc-1 (Acetylcholine-gated chloride channel subunit acc-1;Ligand-gated ion channel 50)
- acc-2 (Acetylcholine-gated chloride channel subunit acc-2)
- acc-3 (Acetylcholine-gated chloride channel subunit acc-3)
- acc-4 (Acetylcholine-gated ion channel acc-4;Ligand-Gated ion Channel)
- acr-10 (AcetylCholine Receptor)
- acr-11 (AcetylCholine Receptor)
- acr-12 (AcetylCholine Receptor)
- acr-14 (AcetylCholine Receptor)
- acr-15 (Acetylcholine receptor subunit alpha-type acr-15)
- acr-16 (Acetylcholine receptor subunit alpha-type acr-16)
- acr-17 (AcetylCholine Receptor;Neur_chan_memb domain-containing protein)
- acr-18 (AcetylCholine Receptor)
- acr-19 (AcetylCholine Receptor)
- acr-2 (Acetylcholine receptor subunit beta-type acr-2)
- acr-20 (AcetylCholine Receptor)
- acr-21 (AcetylCholine Receptor)
- acr-23 (Acetylcholine receptor monepantel-1;Betaine receptor acr-23)
- acr-24 (AcetylCholine Receptor)
- acr-25 (AcetylCholine Receptor)
- acr-3 (Acetylcholine receptor subunit beta-type acr-3)
- acr-5 (Acetylcholine receptor subunit alpha-type acr-5)
- acr-6 (AcetylCholine Receptor)
- acr-7 (Acetylcholine receptor subunit alpha-type acr-7)
- acr-8 (AcetylCholine Receptor)
- acr-9 (AcetylCholine Receptor)
- avr-14 (Ig-like domain-containing protein;Neurotransmitter-gated ion-channel ligand-binding domain-containing protein)
- avr-15 (Ig-like domain-containing protein;Neurotransmitter-gated ion-channel transmembrane domain-containing protein)
- cup-4 (Acetylcholine receptor-like protein cup-4)
- cup-5 (Polycystin cation channel PKD1/PKD2 domain-containing protein)
- deg-3 (Acetylcholine receptor subunit alpha-type deg-3)
- des-2 (Acetylcholine receptor DES-2-like protein;Acetylcholine receptor subunit alpha-type des-2)
- eat-2 (Neuronal acetylcholine receptor subunit eat-2)
- exp-1 (Gamma-aminobutyric acid receptor exp-1)
- gab-1 (Gamma-aminobutyric acid receptor subunit beta)
- glc-1 (Glutamate-gated chloride channel alpha)
- glc-2 (Glutamate-gated chloride channel subunit beta)
- glc-3 (Ig-like domain-containing protein)
- glc-4 (Glutamate-gated ChLoride channel)
- lev-1 (Acetylcholine receptor subunit beta-type lev-1)
- lev-8 (AcetylCholine Receptor)
- lgc-1 (Neur_chan_LBD domain-containing protein)
- lgc-10 (Neur_chan_LBD domain-containing protein)
- lgc-11 (Neur_chan_LBD domain-containing protein)
- lgc-12 (Ligand-Gated ion Channel)
- lgc-13 (Neurotransmitter-gated ion-channel ligand-binding domain-containing protein)
- lgc-14 (Neurotransmitter-gated ion-channel ligand-binding domain-containing protein)
- lgc-15 (Neurotransmitter-gated ion-channel ligand-binding domain-containing protein)
- lgc-16 (Neurotransmitter-gated ion-channel ligand-binding domain-containing protein)
- lgc-17 (Neurotransmitter-gated ion-channel ligand-binding domain-containing protein)
- lgc-18 (Neurotransmitter-gated ion-channel ligand-binding domain-containing protein)
- lgc-19 (Neur_chan_memb domain-containing protein;Neurotransmitter-gated ion-channel ligand-binding domain-containing protein)
- lgc-20 (Neurotransmitter-gated ion-channel ligand-binding domain-containing protein)
- lgc-21 (Neurotransmitter-gated ion-channel ligand-binding domain-containing protein)
- lgc-23 (Acetylcholine receptor-like protein cup-4)
- lgc-24 (Acetylcholine receptor-like protein cup-4)
- lgc-25 (Acetylcholine receptor-like protein cup-4)
- lgc-26 (Acetylcholine receptor-like protein cup-4)
- lgc-27 (Neurotransmitter-gated ion-channel ligand-binding domain-containing protein)
- lgc-28 (Acetylcholine receptor-like protein cup-4)
- lgc-29 (Neurotransmitter-gated ion-channel ligand-binding domain-containing protein)
- lgc-30 (Neurotransmitter-gated ion-channel ligand-binding domain-containing protein)
- lgc-31 (Neur_chan_memb domain-containing protein;Neurotransmitter-gated ion-channel transmembrane domain-containing protein)
- lgc-32 (Neurotransmitter-gated ion-channel ligand-binding domain-containing protein)
- lgc-34 (Neurotransmitter-gated ion-channel ligand-binding domain-containing protein)
- lgc-35 (Gamma-aminobutyric acid receptor subunit beta)
- lgc-36 (Ligand-Gated ion Channel)
- lgc-37 (Ligand-Gated ion Channel)
- lgc-38 (Gamma-aminobutyric acid receptor subunit beta)
- lgc-39 (Ligand-Gated ion Channel)
- lgc-4 (Ligand-gated ion channel 4)
- lgc-40 (Ligand-Gated ion Channel)
- lgc-41 (Ligand-Gated ion Channel)
- lgc-42 (Ligand-Gated ion Channel)
- lgc-43 (Neurotransmitter-gated ion-channel ligand-binding domain-containing protein)
- lgc-44 (Neur_chan_LBD domain-containing protein)
- lgc-45 (Ligand-Gated ion Channel)
- lgc-46 (putative ligand-gated ion channel 46)
- lgc-47 (Ligand-gated ion channel 50)
- lgc-48 (Ligand-gated ion channel 50)
- lgc-49 (Ligand-Gated ion Channel)
- lgc-5 (Neurotransmitter-gated ion-channel ligand-binding domain-containing protein)
- lgc-50 (Ligand-gated ion channel 50)
- lgc-51 (Ligand-Gated ion Channel)
- lgc-52 (Ligand-gated ion channel 50)
- lgc-53 (Neur_chan_memb domain-containing protein)
- lgc-54 (Ligand-Gated ion Channel)
- lgc-55 (Ligand-Gated ion Channel)
- lgc-56 (Ligand-Gated ion Channel;Ligand-gated ion channel 50)
- lgc-57 (Glycine receptor subunit beta-type 4)
- lgc-58 (Ligand-Gated ion Channel)
- lgc-6 (Neurotransmitter-gated ion-channel ligand-binding domain-containing protein)
- lgc-7 (Ligand-Gated ion Channel)
- lgc-8 (Ligand-Gated ion Channel)
- lgc-9 (Neurotransmitter-gated ion-channel ligand binding domain protein)
- mod-1 (Serotonin-gated chloride channel mod-1)
- pbo-5 (Proton-gated ion channel subunit pbo-5)
- pbo-6 (Proton-gated ion channel subunit pbo-6)
- unc-29 (Acetylcholine receptor subunit beta-type unc-29)
- unc-38 (Acetylcholine receptor subunit alpha-type unc-38)
- unc-49 (Gamma-aminobutyric acid receptor subunit beta;Neur_chan_memb domain-containing protein;Neurotransmitter-gated ion-channel ligand-binding domain-containing protein;Neurotransmitter-gated ion-channel transmembrane domain-containing protein;uncharacterized protein)
- unc-63 (Acetylcholine receptor subunit alpha-type unc-63)
